pancreas inflammation
Mus musculus (genes given as human orthologs), Harmonizome dataset MPO Gene-Phenotype Associations

Link: http://www.informatics.jax.org/searches/Phat.cgi?id=MP:0001869
Set type: phenotype
Association: gene-phenotype associations from phenotyping studies of knockout mice
Measurement: association by various assays depending on phenotype

Genes (51):
A2M AIRE ANXA7 AQP12A B2M CD38 CFTR CIITA CTLA4 CTSB CTSS CTSV CUZD1 E2F1 F2RL1 FCGR2B GAD2 HLA-DQB1 ICOS IGHM IL2 IL33R IL4 INS LEPR
MAP3K14 MEN1 MERTK MTUS1 NOS2 PAX6 PDCD1LG2 PDX1 PLA2G4A PPIA PRF1 PTPRN RAPGEF3 SEC23B SELL SLC39A5 SMAD3 SOCS1 SYCN TGFB1 THBS1 TLR2 TLR5 TNFRSF1B TNFRSF9
TOP3B
